Disease: autosomal dominant tubulointerstitial kidney disease 4
Species: Mus musculus
Database: Alliance of Genome Resources disease annotations
Description: An autosomal dominant tubulointerstitial kidney disease characterized by early-onset anemia and increased serum uric acid with a bland urinalysis and without proteinuria that has material basis in heterozygous mutation in the renin gene on chromosome 1q32.
Identifier: DOID:0061119
Synonyms: ADTKD4; early-onset hyperuricemia, anemia, and progressive kidney failure; familial juvenile hyperuricemic nephropathy 2; FAMILIAL JUVENILE HYPERURICEMIC NEPHROPATHY TYPE 2; HNFJ2
Parent terms: is a autosomal dominant tubulointerstitial kidney disease; is a kidney failure; is a anemia
Evidence codes: IEA electronic annotation

Associated genes (2):
- Ren2 (renin 2 tandem duplication of Ren1): implicated via orthology, IEA based on REN (Hsa)
- Ren1 (renin 1 structural): implicated via orthology, IEA based on REN (Hsa)
